Organism: Gallus gallus
Source: Gene Ontology annotations
Aspect: molecular function
Evidence codes: IBA biological aspect of ancestor; IEA electronic annotation

Genes annotated directly (2):
- SRD5A1: enables, IEA
- SRD5A2 (steroid 5 alpha-reductase 2): enables, IEA; IBA

Further genes annotated to more specific terms (1):
SRD5A3

GO term: 3-oxo-5-alpha-steroid 4-dehydrogenase activity
Catalysis of the reaction: a 3-oxo-5-alpha-steroid + acceptor = a 3-oxo-delta(4)-steroid + reduced acceptor.
Identifier: GO:0003865
Parent terms: is a steroid dehydrogenase activity, acting on the CH-CH group of donors
Child terms with annotated genes: 3-oxo-5-alpha-steroid 4-dehydrogenase (NADP+) activity (3)
